Organism: Homo sapiens
Source: ChEA3 tissue library, muscle
Content: genes co-expressed with the factor in samples of this tissue

Co-expressed genes (300):
VASN, MXRA8, EVA1B, RARG, CREB3L1, PCOLCE, AC018755.16, FNDC11, IDUA, PGLS, NUMBL, FBLN2, FOXF1, TGFB1, SHISA5, GRINA, PTGER1, TRPV4, LRP10, SLC10A3, IER5L, TSPAN4, MRGPRF, SLC1A5, G6PD,
TMEM54, TPBG, B3GNT9, TNFRSF1A, PRAF2, MMP17, PGM5P4, NAALADL1, NAGLU, SCARF2, SGSH, CD248, CDC42EP2, FAM180A, CCDC85B, ETHE1, SMPD1, NFATC4, FGFR1, EFEMP2, FAM86GP, EHD2, SCAMP4, COL6A2, IGFBP4,
CD81, RNH1, TMEM115, LMF2, SOCS1, RABAC1, MGAT1, CLIP3, JDP2, VAT1, CPT1C, SHKBP1, GRN, MROH6, TMEM59L, MARVELD1, PLEKHO2, SSH3, CDC42EP5, JOSD2, BASP1, ANKRD53, RHBDF1, BDKRB1, SDF4,
NR2F1, LOXL1, LTBR, METRNL, MAN2B1, CAPN5, FAM174C, SCARA3, CYB5R3, LAYN, LDOC1, TPST1, PRRT1, BCL3, NHLRC4, EMILIN1, TMEM184B, SLC2A10, ISLR, FOXF2, MAPK7, RECK, PIP5K1C, TSPO, TIMP2,
TIMP3, RAB34, CYBC1, ZDHHC1, GLMP, EPS8L2, SELENOM, ZDHHC8, TWIST2, SLC6A9, PCDHGA12, MAPK3, MBOAT7, CALHM2, HPS1, PIANP, MMP2, SPON2, GRK5, NPW, SLC35B2, PRSS12, NBL1, SHROOM1, SLC67A1-AS,
MDGA1, TRADD, TM9SF1, MXD4, SLC75A1, C17orf100, CAMK2N1, CDIPT, PEPD, RHOG, S1PR2, PERP, SLC39A13, MTX1, CERCAM, GPAA1, ZNF580, OAF, DAP, SLC25A22, MGAT4B, PODN, ARSA, CTSA, EML3,
MEIS3, SLC29A3, OSBPL5, ATP8B2, ZYX, CACNB3, PIK3R2, ADM, TMEM256-PLSCR3, NKX6-1, LGALS3, GJD3, KLHL17, FBLN5, TMEM119, TRIP6, TWSG1, CLEC11A, GJC2, SORBS3, SLC35C1, MAN2B2, ABCC1, RP11-566K11.2, RRAS,
NADK, PLBD2, GPR137, TBX2, NPDC1, PTK7, ELANE, COL6A1, ADAM33, DGKQ, LY6E, TOR4A, MOSPD3, PLPP3, ARPC1B, CRTAP, SLC38A5, CORO1B, IMPDH1, TMEM190, C1S, CBLN3, GBA1, QSOX1, RBCK1,
C1R, LRRN4CL, MUC1, RGS19, TRIM46, ZFP36L2, CDC42EP4, GPR108, P3H3, TTC7A, SH3BGRL3, SLC52A2, TMEM158, KCND1, C1QTNF12, TKT, PYCARD, HS1BP3, TFE3, COL1A1, CYBA, PLD2, CD99, SLC25A1, PPM1M,
SNX33, OSR2, LAMP1, RNF26, CLCF1, SOD3, CYGB, PUSL1, CLDN23, TAGLN2, SLC35H1, LRP11, GNL1, FOXQ1, C9orf50, IKBKG, PIGT, CLSTN1, ALG1, AC234582.1, APC2, HM13, AP5Z1, CD276, METTL27,
AC108448.2, SLC17A9, SYDE1, STXBP1, RAB3IL1, SEMA3B, ADCY3, GNAI2, GPSM1, NPR2, STAT6, RASSF1, ABHD15, VKORC1, F2RL2, YIPF3, TEX29, TMEM240, SPATC1L, THY1, TCF21, C14orf132, TMEM214, FNDC4, PLPPR2,
FBXL9P, HHIPL1, CYB561, CD151, GAS2L1, SCPEP1, FAM167B, TREX2, CSF1, CAVIN3, EPHB6, MPZL1, CRLF1, TPRA1, RP11-579D7.8, RNPEP, NUDT18, IL11, C11orf24, BDKRB2, TPP1, NLGN2, LRRC32, FAM20C, SLC39A1

Transcription factor: PRRX2 (paired related homeobox 2)
